# Aprepitant

Organism: Homo sapiens
Source: DSigDB
Evidence: text mining of abstracts

Genes named with it (6):
- HLP (hyperkeratosis lenticularis perstans): PMID 23808489, 21209230, 20734049, 24862330, 23053255, 21417835
- P2RY2 (purinergic receptor P2Y2): PMID 24155675, 24571059, 22316362, 22705688, 23687442, 20871394
- HTR3A (5-hydroxytryptamine receptor 3A): PMID 21883567, 20307224, 20307224, 23098425, 23986046, 23062719
- TACR1 (tachykinin receptor 1): PMID 24166668, 22697287, 21592000, 20736848, 22739139, 22097217
- PPT1 (palmitoyl-protein thioesterase 1): PMID 21434941, 20532044, 21876400, 25024673, 21592000, 23406545
- B3GAT1 (beta-1,3-glucuronyltransferase 1): PMID 21161182, 21876400, 23775877, 23808489, 22260216, 25090823
